Organism: Homo sapiens
Source: ChEA3 tissue library, colon
Content: genes co-expressed with the factor in samples of this tissue

Co-expressed genes (300):
TSC22D3, ARHGAP4, ARHGEF1, ACAP1, RASAL3, MAL, EML3, NLRP1, PHF1, ARHGAP45, ANKRD13D, DOK2, PIM1, ADGRE5, DEF6, RASGRP2, JUND, SIPA1, TMC8, TBC1D10C, SEPTIN1, JAK3, AKNA, STAT5A, TYK2,
SEMA4D, ABHD17A, TMC6, ITGAL, CD6, CARMIL2, RNF166, LRCH4, HCLS1, TAGAP, CCDC88B, KCNAB2, FMNL1, PIK3IP1, EVL, VSIR, GPSM3, TNK2, PPP1R15A, USP20, RELT, DENND4B, PLCB2, TRBC1, CD37,
TRBC2, BTG1, STK10, LCK, MYO1G, AKAP17A, SAP25, RGS2, JUNB, LSP1, PARP10, CORO7, LINGO3, STAT5B, RGL2, VAV1, BTN3A1, ARHGAP9, PRKD2, CORO1A, CD40LG, NLRC5, ABTB1, FGD3, P2RY8,
IER2, PIK3CD, ATG16L2, PSTPIP1, HSH2D, IRF1, ZNF276, FOSB, TRAT1, S1PR4, DUSP1, TRAC, ARHGAP30, RGCC, YPEL3, PIK3R5, LTB, GRK2, GZMM, CSRNP1, CDC42SE1, PARVG, FES, CYTH4, TCF7,
RP11-1094M14.8, MOB3A, ICAM3, ARHGDIB, RNF44, NCF1B, OTUD1, RIN3, FAM193B, GIMAP7, C16orf54, PPM1M, ARID5A, FCMR, FBRS, HLA-E, RGS14, CARD11, RASSF1, SASH3, ETS1, CSK, MAP4K1, APBB1IP, ADAM8,
NBEAL2, RARA, R3HDM4, SYTL1, C11orf21, GATA3, TRAF3IP3, WAS, FAM78A, TRBV7-9, BIN2, LAT, HDAC7, JUN, NCF1C, IL2RB, GRAMD1A, DGKZ, GIMAP1-GIMAP5, PREX1, NXF1, CD53, NLRC3, ARMH1, LAPTM5,
AGER, RIPOR2, TSPAN32, PRKCB, ABCA7, PTPN6, INPP5D, IGHD, PLK3, CCM2, WIPF1, CD48, CLEC2D, PTPRCAP, IKZF1, IL18RAP, CLASRP, HEXD, FGR, MRTFA, ARHGAP25, CXorf65, TRBV4-1, ITGB7, MCL1,
LIMD2, ARAP1, HLA-A, SOCS3, HDAC10, CRTC2, HLA-C, TRAV12-1, MYO1F, ARRB2, RASA3, GLIPR2, RCSD1, THEMIS2, PER1, PBXIP1, CD3D, IPCEF1, H1-10, TRGC1, TBX21, ZAP70, TUBGCP6, ZNF467, OSCAR,
RP11-206L10.2, FOS, C11orf96, BTN3A3, EGR1, EVI2A, KLRB1, FYB1, IQSEC1, SLC12A9, VAMP2, RGS19, TRAV8-4, MSL3, SH2B2, MYLIP, SH2D3C, FRAT1, PRR14, SUN2, RAC2, TNFAIP2, CD2, ADORA2A, RASSF5,
ADAMTS10, DPEP2, TMEM71, ITGB2, GIMAP4, SPI1, GMFG, GRK6, PLEKHO2, BCL11B, TRAV21, CCND3, PLEKHG2, BTK, PACS1, HSPA6, SELL, ITK, CBFA2T3, HVCN1, TRAV8-1, AGAP2, TRAV14DV4, ITGAM, HSPA1A,
DENND3, PNRC1, CH507-42P11.8, CRIP3, CLEC2B, TSPYL2, NR4A1, GABBR1, FUT7, ALDH16A1, CD79B, MATK, KLRF1, ICOS, ADAMTSL4, TRBV6-6, CYBC1, CX3CR1, SLAMF6, HLA-B, SNRNP70, EVI2B, MLC1, CCR7, TRGC2,
CD7, RHOH, RP11-75L1.2, KDM2A, TAFAZZIN, RAB37, TFEB, USF2, LCP1, NCF2, DOCK2, PLCH2, HK3, TYMP, TRBV21-1, RAB24, DUSP2, BLK, RUNX3, PCED1A, CLK1, PTCRA, LAT2, TMEM259, IFI16

Transcription factor: KLF2 (KLF transcription factor 2)
